microRNA set: protein import into peroxisome matrix (GO:0016558)
Species: Homo sapiens
Database: miEAA, GO Annotations indirect mature

microRNAs (338):
hsa-let-7a-5p, hsa-let-7b-5p, hsa-let-7c-5p, hsa-miR-106a-5p, hsa-miR-106b-5p, hsa-miR-1179, hsa-miR-1200, hsa-miR-1207-3p, hsa-miR-124-3p, hsa-miR-1249-5p, hsa-miR-1267, hsa-miR-1285-3p, hsa-miR-1292-3p, hsa-miR-1298-3p, hsa-miR-1302, hsa-miR-1304-3p, hsa-miR-1307-3p, hsa-miR-130a-3p, hsa-miR-130b-3p, hsa-miR-134-3p, hsa-miR-134-5p, hsa-miR-135a-5p, hsa-miR-135b-5p, hsa-miR-142-3p, hsa-miR-142-5p,
hsa-miR-143-5p, hsa-miR-1468-3p, hsa-miR-149-3p, hsa-miR-149-5p, hsa-miR-15a-5p, hsa-miR-15b-5p, hsa-miR-16-5p, hsa-miR-17-5p, hsa-miR-183-5p, hsa-miR-185-3p, hsa-miR-188-3p, hsa-miR-1908-5p, hsa-miR-1913, hsa-miR-194-5p, hsa-miR-195-5p, hsa-miR-196a-3p, hsa-miR-1976, hsa-miR-19a-3p, hsa-miR-19b-3p, hsa-miR-203b-3p, hsa-miR-204-3p, hsa-miR-2052, hsa-miR-20a-5p, hsa-miR-20b-5p, hsa-miR-214-5p,
hsa-miR-219a-2-3p, hsa-miR-22-3p, hsa-miR-221-3p, hsa-miR-23a-3p, hsa-miR-23a-5p, hsa-miR-23b-5p, hsa-miR-24-3p, hsa-miR-2467-3p, hsa-miR-25-3p, hsa-miR-297, hsa-miR-301a-3p, hsa-miR-301b-3p, hsa-miR-3065-5p, hsa-miR-30e-3p, hsa-miR-3118, hsa-miR-3126-3p, hsa-miR-3138, hsa-miR-3140-3p, hsa-miR-3141, hsa-miR-3152-5p, hsa-miR-3153, hsa-miR-3157-5p, hsa-miR-3160-3p, hsa-miR-3164, hsa-miR-3187-3p,
hsa-miR-3187-5p, hsa-miR-3189-5p, hsa-miR-3192-5p, hsa-miR-3202, hsa-miR-324-3p, hsa-miR-329-5p, hsa-miR-330-3p, hsa-miR-340-3p, hsa-miR-340-5p, hsa-miR-3609, hsa-miR-3614-5p, hsa-miR-3652, hsa-miR-3666, hsa-miR-367-5p, hsa-miR-3680-3p, hsa-miR-3929, hsa-miR-4255, hsa-miR-4263, hsa-miR-4279, hsa-miR-4280, hsa-miR-4284, hsa-miR-4286, hsa-miR-4291, hsa-miR-4292, hsa-miR-4293,
hsa-miR-4295, hsa-miR-4298, hsa-miR-4302, hsa-miR-4307, hsa-miR-4308, hsa-miR-4310, hsa-miR-4314, hsa-miR-4318, hsa-miR-4320, hsa-miR-4324, hsa-miR-433-5p, hsa-miR-4330, hsa-miR-4423-5p, hsa-miR-4427, hsa-miR-4428, hsa-miR-4430, hsa-miR-4435, hsa-miR-4446-3p, hsa-miR-4478, hsa-miR-4481, hsa-miR-4487, hsa-miR-4492, hsa-miR-4494, hsa-miR-4498, hsa-miR-4501,
hsa-miR-4505, hsa-miR-4508, hsa-miR-450b-3p, hsa-miR-450b-5p, hsa-miR-4514, hsa-miR-451b, hsa-miR-4520-3p, hsa-miR-4533, hsa-miR-454-3p, hsa-miR-4638-5p, hsa-miR-4645-5p, hsa-miR-4646-5p, hsa-miR-4656, hsa-miR-4663, hsa-miR-4667-5p, hsa-miR-4668-5p, hsa-miR-4673, hsa-miR-4675, hsa-miR-4680-3p, hsa-miR-4680-5p, hsa-miR-4684-5p, hsa-miR-4692, hsa-miR-4696, hsa-miR-4700-5p, hsa-miR-4701-5p,
hsa-miR-4706, hsa-miR-4716-5p, hsa-miR-4722-3p, hsa-miR-4728-5p, hsa-miR-4731-5p, hsa-miR-4733-5p, hsa-miR-4736, hsa-miR-4741, hsa-miR-4743-5p, hsa-miR-4745-5p, hsa-miR-4747-5p, hsa-miR-4749-5p, hsa-miR-4755-3p, hsa-miR-4756-3p, hsa-miR-4758-3p, hsa-miR-4762-3p, hsa-miR-4772-3p, hsa-miR-4774-3p, hsa-miR-4781-3p, hsa-miR-4786-5p, hsa-miR-4800-5p, hsa-miR-483-5p, hsa-miR-493-3p, hsa-miR-495-3p, hsa-miR-496,
hsa-miR-498-5p, hsa-miR-499b-5p, hsa-miR-5001-5p, hsa-miR-507, hsa-miR-5089-5p, hsa-miR-513c-5p, hsa-miR-514b-5p, hsa-miR-5187-3p, hsa-miR-5189-5p, hsa-miR-518a-5p, hsa-miR-5193, hsa-miR-5196-5p, hsa-miR-519a-3p, hsa-miR-519b-3p, hsa-miR-519c-3p, hsa-miR-519d-3p, hsa-miR-519d-5p, hsa-miR-520a-5p, hsa-miR-520g-3p, hsa-miR-520h, hsa-miR-525-5p, hsa-miR-526b-3p, hsa-miR-527, hsa-miR-544b, hsa-miR-545-3p,
hsa-miR-548a-5p, hsa-miR-548ab, hsa-miR-548ad-5p, hsa-miR-548ae-5p, hsa-miR-548ag, hsa-miR-548ah-5p, hsa-miR-548ai, hsa-miR-548aj-5p, hsa-miR-548ak, hsa-miR-548am-5p, hsa-miR-548ap-5p, hsa-miR-548aq-5p, hsa-miR-548ar-5p, hsa-miR-548as-5p, hsa-miR-548au-5p, hsa-miR-548aw, hsa-miR-548ay-5p, hsa-miR-548az-5p, hsa-miR-548b-5p, hsa-miR-548ba, hsa-miR-548bb-5p, hsa-miR-548c-3p, hsa-miR-548c-5p, hsa-miR-548d-5p, hsa-miR-548f-5p,
hsa-miR-548g-5p, hsa-miR-548h-5p, hsa-miR-548i, hsa-miR-548j-5p, hsa-miR-548n, hsa-miR-548o-5p, hsa-miR-548s, hsa-miR-548t-5p, hsa-miR-548w, hsa-miR-548x-5p, hsa-miR-548y, hsa-miR-557, hsa-miR-5571-5p, hsa-miR-558, hsa-miR-5589-5p, hsa-miR-559, hsa-miR-5590-3p, hsa-miR-567, hsa-miR-5688, hsa-miR-5693, hsa-miR-5698, hsa-miR-5699-5p, hsa-miR-570-5p, hsa-miR-5702, hsa-miR-5787,
hsa-miR-588, hsa-miR-6072, hsa-miR-6073, hsa-miR-6075, hsa-miR-6079, hsa-miR-6080, hsa-miR-612, hsa-miR-6132, hsa-miR-615-3p, hsa-miR-619-5p, hsa-miR-622, hsa-miR-6499-3p, hsa-miR-6501-3p, hsa-miR-6506-5p, hsa-miR-6513-5p, hsa-miR-6514-3p, hsa-miR-656-3p, hsa-miR-657, hsa-miR-660-3p, hsa-miR-661, hsa-miR-663a, hsa-miR-6721-5p, hsa-miR-6727-3p, hsa-miR-6728-5p, hsa-miR-6733-5p,
hsa-miR-6736-3p, hsa-miR-6739-5p, hsa-miR-6741-5p, hsa-miR-6742-5p, hsa-miR-6747-3p, hsa-miR-6752-3p, hsa-miR-6776-5p, hsa-miR-6778-3p, hsa-miR-6785-5p, hsa-miR-6787-3p, hsa-miR-6787-5p, hsa-miR-6791-3p, hsa-miR-6791-5p, hsa-miR-6797-5p, hsa-miR-6808-5p, hsa-miR-6811-3p, hsa-miR-6820-3p, hsa-miR-6827-3p, hsa-miR-6829-3p, hsa-miR-6836-3p, hsa-miR-6836-5p, hsa-miR-6842-3p, hsa-miR-6847-3p, hsa-miR-6849-3p, hsa-miR-6860,
hsa-miR-6867-5p, hsa-miR-6869-5p, hsa-miR-6871-5p, hsa-miR-6872-3p, hsa-miR-6883-5p, hsa-miR-6887-3p, hsa-miR-6888-5p, hsa-miR-6890-3p, hsa-miR-6891-3p, hsa-miR-6893-5p, hsa-miR-7-1-3p, hsa-miR-7-2-3p, hsa-miR-7106-3p, hsa-miR-7113-3p, hsa-miR-7114-5p, hsa-miR-7157-5p, hsa-miR-7158-3p, hsa-miR-7160-5p, hsa-miR-744-3p, hsa-miR-762, hsa-miR-769-3p, hsa-miR-769-5p, hsa-miR-7844-5p, hsa-miR-7974, hsa-miR-8060,
hsa-miR-8074, hsa-miR-8087, hsa-miR-8089, hsa-miR-889-5p, hsa-miR-891a-3p, hsa-miR-891b, hsa-miR-92a-2-5p, hsa-miR-93-5p, hsa-miR-937-3p, hsa-miR-937-5p, hsa-miR-939-3p, hsa-miR-940, hsa-miR-9500
